GO term: regulation of cytokinesis
Species: Xenopus laevis
Database: Gene Ontology annotations
Description: Any process that modulates the frequency, rate or extent of the division of the cytoplasm of a cell and its separation into two daughter cells.
Identifier: GO:0032465
Synonyms: regulation of cell cycle cytokinesis
Parent terms: is a regulation of cell cycle process; is a regulation of cell division
Regulates: regulates cytokinesis
Child terms with annotated genes: negative regulation of cytokinesis (3); positive regulation of cytokinesis (3); regulation of mitotic cytokinesis (1)
Aspect: biological process
Evidence codes: IEA electronic annotation; ISS sequence or structural similarity

Genes annotated directly: acts upstream of or within, IEA (8):
birc6.L, birc6.S, ccp110.L, ccp110.S, klhl13.L, klhl13.S, pin1.L, pin1.S

Genes annotated directly: acts upstream of or within, ISS (4):
becn1.L, klhl21.L, myo19.S, pik3c3.L

Further genes annotated to more specific terms (5):
ankrd53.L, aurkb.L, aurkb.S, chmp4c.L, cspp1.L
